Organism: Homo sapiens
Source: Harmonizome dataset GeneRIF Biological Term Annotations
Set type: biological term
Association: gene-biological term associations from literature-supported statements describing functions of genes
Measurement: association by literature curation

Genes (27):
- TUBB (tubulin beta class I)
- ANKS6 (ankyrin repeat and sterile alpha motif domain containing 6)
- SPTB (spectrin beta, erythrocytic)
- PIGR (polymeric immunoglobulin receptor)
- HBB (hemoglobin subunit beta)
- ASPH (aspartate beta-hydroxylase)
- TSC22D3 (TSC22 domain family member 3)
- SNCA (synuclein alpha)
- CASQ2 (calsequestrin 2)
- SPAST (spastin)
- FGG (fibrinogen gamma chain)
- FGA (fibrinogen alpha chain)
- ELN (elastin)
- DNM1 (dynamin 1)
- CASKIN1 (CASK interacting protein 1)
- LMNB1 (lamin B1)
- SERPINI1 (serpin family I member 1)
- LMNB2 (lamin B2)
- ALB (albumin)
- INS (insulin)
- COTL1 (coactosin like F-actin binding protein 1)
- ANKS3 (ankyrin repeat and sterile alpha motif domain containing 3)
- DMC1 (DNA meiotic recombinase 1)
- HDAC6 (histone deacetylase 6)
- LMNA (lamin A/C)
- CDK5 (cyclin dependent kinase 5)
- CD22 (CD22 molecule)

Set: polymer
